Gene list: Tissue Plasminogen Activator
Species: Homo sapiens
Database: Harmonizome dataset dbGAP Gene-Trait Associations
Description: disease cluster belonging to disease group cardiovascular (Genetic Association Database)
Set type: trait
Association: gene-trait associations curated from genetic association studies
Measurement: genetic association by data aggregation from genome-wide association and other genetic association studies

Genes (7):
NBEA DPP6 NEGR1 PRLR SLC9C1 MARCHF1 CCDC146
